Relations of Homo sapiens CRIPT in MSigDB transcription factor motif sets, through Pathway Commons

CRIPT has its expression controlled by FOXO4; GABPA; GABPB2; NRF1.